Organism: Xenopus laevis
Source: Gene Ontology annotations
Aspect: molecular function
Evidence codes: ISS sequence or structural similarity

Genes annotated directly (1):
- slc25a26.L (solute carrier family 25 (S-adenosylmethionine carrier), member 26 L homeolog): enables, ISS

GO term: S-adenosyl-L-methionine transmembrane transporter activity
Enables the transfer of S-adenosylmethionine from one side of a membrane to the other. S-adenosylmethionine is S-(5'-adenosyl)-L-methionine, an important intermediate in one-carbon metabolism.
Identifier: GO:0000095
Synonyms: S-adenosyl methionine permease activity; S-adenosyl methionine transporter activity; S-adenosylmethionine permease activity; S-adenosylmethionine transmembrane transporter activity; SAM transmembrane transporter activity
Parent terms: is a sulfur compound transmembrane transporter activity
Child terms with annotated genes: S-adenosyl-L-methionine:S-adenosyl-L-homocysteine antiporter activity (1)
